short-rib thoracic dysplasia 13 with or without polydactyly
Danio rerio, Alliance of Genome Resources disease annotations

An asphyxiating thoracic dystrophy that has material basis in homozygous mutation in the CEP120 gene on chromosome 5q23.

Identifier: DOID:0110093
Synonyms: SRTD13
Parent terms: is a asphyxiating thoracic dystrophy; is a autosomal recessive disease
Evidence codes: IEA electronic annotation

Associated genes (1):
- cep120 (centrosomal protein 120): implicated via orthology, IEA based on CEP120 (Hsa)
